Gene list: PMC9538974-JCB 202111137 TableS3.xlsx-AD16 EX527 Up Genes GO BP-Unnamed 26
Species: Homo sapiens
Database: Enrichr library Rummagene signatures
Study: PMC9538974
Set type: gene sets mined from supplementary tables of open-access papers
Resource: https://rummagene.com/

Labelled up (13):
ENPP1, INHBB, INSR, IRS2, ITGA3, MTOR, NTRK2, PPP1R9B, SLC27A1, SLC9A1, STAT3, TGFBR1, TSC2
